GNRH1 (Homo sapiens): relations recorded in MSigDB transcription factor motif sets

GNRH1 has its expression controlled by EN1; ZEB1.